Transcription factor: HSF4 (heat shock transcription factor 4)
Species: Homo sapiens
Database: ChEA3 tissue library, cervix
Content: genes co-expressed with the factor in samples of this tissue

Co-expressed genes (300):
ACADVL, RGL3, TAFAZZIN, ULK3, CYP2D7, CDK10, SEMA3B, PCED1A, KAT2A, FBF1, SPPL2B, ZNF692, AGER, MOGS, RP4-583P15.15, SCRN2, NAGLU, PPT2, GIGYF1, ENGASE, DPP7, CENPT, ESRP2, ATP13A1, WASH7P,
MAN2C1, NPDC1, NAA80, SLC26A6, CLCN7, PAQR6, GTPBP3, CLSTN3, TAF1C, CNNM3, PRRT1, CLUH, MSTO2P, MST1R, TMEM94, ARFGAP1, NPEPL1, SKIC2, GAA, FAM193B, ABCA2, TRIM65, THOP1, DGAT1, SNORC,
PKN3, CNTROB, TPCN1, ASIC3, MLLT6, DAZAP1, TSEN54, DCST2, CFAP119, HCN3, ADAM15, B9D1, PARP3, AKR7A3, P3H4, SGSM3, TBC1D3L, HGS, KMT5C, TOP3B, ADAMTS13, KIFC2, ZFYVE27, FKBP10, TJAP1,
CRELD1, EPOR, VARS2, DENND4B, SLC29A2, WASH3P, NOP2, WDR6, GLB1L2, MTMR9LP, SARS2, ANKRD13B, THEM6, USP21, RASSF1, INPPL1, ACBD4, HACL2, ULK1, GHDC, CLK2, LIME1, SREBF1, SCAP, TSPAN4,
FHOD1, LENG8, TRMU, CAD, MST1P2, MZF1, ADCY6, QTRT1, GTF2H4, NDOR1, TNFSF9, ABCA7, IFRD2, FGFR4, ZDHHC8, MRM1, DRC4, MOV10, EML3, TBC1D3D, SLC5A6, ADCY3, FLYWCH1, CBX2, PIEZO1,
CUL7, PGGHG, HOXB5, DPAGT1, CC2D1A, RHOT2, CYP2D8P, PPOX, SGSH, SLC16A13, ANKRD23, NCLN, HDAC7, FHIP2B, AGAP3, FASTK, TMEM259, FAM167B, PCSK4, PRSS21, ATG4B, NOXA1, VAMP1, KRI1, ICAM5,
TRMT1, TBC1D29P, CPSF1, DHX30, GSTT2B, COQ8A, LRRC45, MAPK8IP3, SMIM45, UNC119, MAN2A2, FBN3, DECR2, MRI1, TYK2, CD151, URAHP, HYAL1, FAM229A, AKAP17A, FHIP1B, MATCAP1, MSTO1, FBXO41, DXO,
WASH6P, SH3GLB2, NISCH, TNNI3, CPT1B, SLC19A1, ABCB8, MSLN, CTSA, AC000095.9, USP19, MNMIP1, RXRB, TYSND1, MYBBP1A, GCGR, MAP3K10, RP4-740C4.5, STRCP1, SLC2A8, SMG5, TMEM132A, PRDM15, WDR90, IP6K2,
REPIN1, SETD1A, ECEL1, ATXN7L2, SNAPC4, APBB3, ITPR3, RASD2, COL4A5, SPAG4, SLC16A8, FO538757.1, ACAD9, ZNF76, CDK5RAP3, PIF1, ILF3, AC093838.4, NAT9, FBXO44, FCSK, CDK18, FRS3, TMEM161A, UBE2O,
NLRX1, RNF123, MAPK11, NPHP4, TRMT2A, CHTF18, FBXL6, PPP2R3B, SLC38A10, ZNF276, PILRB, BRAT1, PRR22, CPNE7, MIGA2, SCARB1, ENTR1, OBSCN, CORO6, TROAP, RP11-261C10.7, SETD1B, ANO8, PAQR4, KIF18B,
ZMYM3, CRYBB3, YJEFN3, PNPLA6, SLC12A4, RP13-104F24.3, PRR14, MSH5-SAPCD1, GLI4, ZFTRAF1, RFNG, NYAP1, GDPD5, TEPSIN, RHPN1, MYO18A, NOL3, PNPLA7, SCNN1D, RABL6, HYAL2, HIP1R, HOXC11, UCN, SYVN1,
TUBGCP6, UNC5CL, DHX34, SPSB3, SLC3A2, MAN1B1, GGA1, DCAF8, NUP85, IFT140, OGFR, AUP1, TLE6, TMEM115, GPAA1, ITGA2B, PSEN2, ZNF598, P4HB, PI4KAP2, PELP1, RNF207, SLC25A28, SLC16A5, STRA6
